Organism: Caenorhabditis elegans
Source: Alliance of Genome Resources disease annotations
Evidence codes: IEA electronic annotation

Associated genes (13):
- Y45G12C.3 (GST N-terminal domain-containing protein): implicated via orthology, IEA based on GSTP1 (Hsa)
- mes-2 (Histone-lysine N-methyltransferase mes-2): marker via orthology, IEA based on EZH2 (Hsa)
- F56A4.4 (GST N-terminal domain-containing protein): implicated via orthology, IEA based on GSTP1 (Hsa)
- blmp-1 (B lymphocyte-induced maturation protein 1 homolog): marker via orthology, IEA based on PRDM1 (Hsa)
- F56A4.3 (GST N-terminal domain-containing protein): implicated via orthology, IEA based on GSTP1 (Hsa)
- gst-10 (Glutathione S-transferase P 10;glutathione transferase): implicated via orthology, IEA based on GSTM1 (Hsa); IEA based on GSTP1 (Hsa)
- mthf-1 (putative methylenetetrahydrofolate reductase (NADPH)): implicated via orthology, IEA based on MTHFR (Hsa)
- gst-25 (Glutathione S-transferase): implicated via orthology, IEA based on GSTP1 (Hsa)
- gst-41 (glutathione transferase): implicated via orthology, IEA based on GSTP1 (Hsa)
- gst-1 (Glutathione S-transferase P): implicated via orthology, IEA based on GSTP1 (Hsa)
- ced-9 (Apoptosis regulator ced-9): marker via orthology, IEA based on BCL2L2 (Hsa)
- dcr-1 (Death-promoting deoxyribonuclease): marker via orthology, IEA based on DICER1 (Hsa)
- gst-23 (Glutathione S-transferase): implicated via orthology, IEA based on GSTM1 (Hsa); IEA based on GSTP1 (Hsa)

Disease: diffuse large B-cell lymphoma
A large B-cell lymphoma that is consisting of medium-sized to large B cells with a diffuse growth pattern.
Identifier: DOID:0050745
Synonyms: diffuse histiocytic lymphoma; diffuse histiocytic lymphomas; diffuse large cell lymphoma; diffuse large-cell lymphomas; diffuse large lymphoid lymphoma; DLBCL
Parent terms: is a large B-cell lymphoma
